superior lateral protocerebrum
Drosophila melanogaster, Alliance of Genome Resources curated wild-type expression

Lateral synaptic neuropil domain of the adult superior neuropils. It lies behind the anterior optic tubercle, in front of the mushroom body calyx and above the superior clamp and lateral horn. Its boundary with the anterior optic tubercle (AOTU), mushroom body calyx and lateral horn is demarcated by the extent of arborization of visual projection neurons and antennal lobe projection neurons. Boundaries with the superior clamp, anterior and posterior ventro-lateral protocerebrum are defined using clearly distinguishable fiber bundles.

Identifier: FBbt:00007054
Synonyms: adult superior lateral protocerebrum; SLP
Parent terms: is a synaptic neuropil domain; part of adult protocerebrum; part of superior neuropils
Child terms with annotated genes: posterior superior lateral protocerebrum (4)

Genes expressed here (13):
- AstA (Allatostatin A): (adult stage, in situ reporter) PMID:30719975
- CG32066 (uncharacterized protein): (adult stage, in situ reporter)
- CtsF (Cathepsin F): (adult stage, in situ reporter)
- Dh44 (Diuretic hormone 44): (adult stage, in situ reporter)
- fax (failed axon connections): (adult stage, in situ reporter)
- fz2 (frizzled 2): (adult stage, in situ reporter)
- Ir68a (Ionotropic receptor 68a): (adult stage, in situ reporter)
- Ir93a (Ionotropic receptor 93a): (adult stage, in situ reporter)
- Ir94e (Ionotropic receptor 94e): (adult stage, in situ reporter)
- ITP (Ion transport peptide): (adult stage, immunohistochemistry) PMID:18418898
- Lk (Leucokinin): (adult stage, immunohistochemistry) PMID:19941006; (adult stage, in situ reporter) PMID:19941006
- Trhn (Tryptophan hydroxylase neuronal): (adult stage, immunohistochemistry) PMID:20177707
- zfh1 (Zn finger homeodomain 1): (adult stage, in situ reporter)

Further genes annotated to more specific terms (4):
- Gr43a (Gustatory receptor 43a)
- Gr64a (Gustatory receptor 64a)
- Mip (Myoinhibiting peptide precursor)
- Mmp2 (Matrix metalloproteinase 2)
